Organism: Mus musculus
Source: miEAA, NPInter mature

microRNAs (1):
mmu-miR-582-5p

microRNA set: NONMMUG027737
